Organism: Homo sapiens
Source: Harmonizome dataset DisGeNET Gene-Disease Associations
Set type: disease
Association: gene-disease associations curated from genetic association studies
Measurement: genetic association by data aggregation from genome-wide association and other genetic association studies

Genes (37):
- ARID1B (AT-rich interaction domain 1B)
- RNF113A (ring finger protein 113A)
- GTF2E2 (general transcription factor IIE subunit 2)
- L1CAM (L1 cell adhesion molecule)
- GPSM2 (G protein signaling modulator 2)
- NFIX (nuclear factor I X)
- SMARCA4 (SWI/SNF related BAF chromatin remodeling complex subunit ATPase 4)
- SMARCE1 (SWI/SNF related BAF chromatin remodeling complex subunit E1)
- DPF2 (double PHD fingers 2)
- LRP2 (LDL receptor related protein 2)
- KATNB1 (katanin regulatory subunit B1)
- MPLKIP (M-phase specific PLK1 interacting protein)
- SLC25A19 (solute carrier family 25 member 19)
- SATB2 (SATB homeobox 2)
- SMARCB1 (SWI/SNF related BAF chromatin remodeling complex subunit B1)
- ERCC2 (ERCC excision repair 2, TFIIH core complex helicase subunit)
- ARID2 (AT-rich interaction domain 2)
- CENPE (centromere protein E)
- ARID1A (AT-rich interaction domain 1A)
- SOX4 (SRY-box transcription factor 4)
- NSD1 (nuclear receptor binding SET domain protein 1)
- GLI2 (GLI family zinc finger 2)
- SOX11 (SRY-box transcription factor 11)
- SMARCC2 (SWI/SNF related BAF chromatin remodeling complex subunit C2)
- DHCR24 (24-dehydrocholesterol reductase)
- MED12 (mediator complex subunit 12)
- TUBB3 (tubulin beta 3 class III)
- ERCC3 (ERCC excision repair 3, TFIIH core complex helicase subunit)
- FRMD4A (FERM domain containing 4A)
- GTF2H5 (general transcription factor IIH subunit 5)
- PDHX (pyruvate dehydrogenase complex component X)
- TMEM260 (transmembrane protein 260)
- AMER1 (APC membrane recruitment protein 1)
- OSTM1 (osteoclastogenesis associated transmembrane protein 1)
- PQBP1 (polyglutamine binding protein 1)
- CRPPA (CDP-L-ribitol pyrophosphorylase A)
- WDR4 (WDR4 tRNA N7-guanosine methyltransferase non-catalytic subunit)

Gene set: Partial Agenesis Of Corpus Callosum
Link: https://www.disgenet.org/browser/0/1/0/C0431368
